Transcription factor: DMRTC2 (DMRT like family C2)
Species: Homo sapiens
Database: ChEA3, GTEx co-expression library
Content: the 300 genes whose expression follows the factor's most closely across GTEx samples

Co-expressed genes (300):
MEIOB, RNF17, MAJIN, FKBP6, SYCP3, SMC1B, ZNF541, ASZ1, CCDC172, C5orf47, TERB1, DMRTB1, HORMAD2, MOV10L1, ZCWPW1, DDX4, STK31, SYNGR4, SYCP1, TEX14, DAZL, KASH5, MEIOSIN, ADAD2, STAG3,
DCAF4L2, TSPYL6, TCAM1P, LINC01206, EXD1, HORMAD1, TEX101, RBMXL2, KCTD19, EID3, RBM46, TDRG1, SLC25A31, IHO1, KRABD1, GGA1, WDR62, LINC01838, LINC00661, DPEP3, SPATA22, FMR1NB, COX6B2, LINC00837, TESMIN,
HSF2BP, ZPBP2, TOPAZ1, LINC01015, SAYSD1, CCDC158, SRRM2-AS1, SHCBP1L, IFT122, PSMA8, TDRD5, SSX3, TUBA3C, TDRD12, RAD51AP2, YBX2, LINC01606, NUP210L, PPM1G, TBL2, DPY19L2P2, TDRD1, SPDYA, PRDM9, DNAJC5G,
TEX30, PHF7, PRR19, DCAF4L1, SPO11, LEF1-AS1, COX8C, SLC25A3P1, KDM5B, TUBB4B, MAEL, AURKC, PRR23A, DSCR8, C18orf63, LINC00930, SYCE3, SPATA8, CCDC87, SYCE1, ATP8B5P, TTC21A, REXO5, PIWIL1, MRGBP,
LINC01019, GPR137, DNAAF8, DNM1P46, TERB2, FAM225A, SPINK2, LINC02901, MORC1, MYADML, BOLL, FAR2P1, HSF5, C5orf58, NUP188, LINC00567, TKTL2, LRWD1, CATSPERG, WDR87, MEIOC, GLB1L, FBRS, MAGEC2, STKLD1,
PCSK4, TUBA3D, ACTL8, C9orf43, PASD1, SPATA33, INCA1, PFN4, CCDC157, PKMYT1, TCP10L3, KIF24, FAM228A, HDGFL1, SYCP2, RPL39L, ZPBP, C1orf167, TEX19, KDM4D, LINC02076, AGBL5, LDHAL6B, ACRBP, DRC10,
ADAM2, DMRT1, PRRC2A, DNAH8, CTCFL, RBM44, POM121L2, LRRC36, PRPS1L1, RPL10L, ZMYND10, ANHX, RUVBL2, SPATA31D1, SYCE2, FAM225B, C16orf95, SLC6A16, ACR, MARCHF11, KRT18P55, USP29, PRAME, FBXW5, TMEM225B,
ATP8B3, LINC00905, NUTM1, CCDC42, C16orf90, LINC00654, SENP1, GDPD4, RBMXL3, TDRD10, LINC02367, SLC9B1, REC114, PIWIL2, FAM186B, C1orf94, LINC02475, FNDC11, CHCT1, C1orf56, IZUMO4, PABPC3, CAPN11, GTSF1, DDX43,
FOXN4, GSTM3, DRC5, CCHCR1, NAA11, ZNF473, HENMT1, MARCHF10, CATSPERE, LDHC, TMEM239, ODF2, CCER1, TMEM191A, DUSP15, FBXO24, LINC00879, ANKRD30BL, ALKBH7, CCDC116, CFAP184, CATSPERD, LINC00477, SPESP1, SPACA1,
MAGEC1, REDIC1, CNTD1, ANKRD31, AXDND1, RNF32, DYDC1, MEX3B, EFCAB6, SEPTIN12, MAGEA4, C16orf96, SLCO6A1, TPTE2, CALR3, BTG4, BAG6, KDM1A, ROPN1, VRK3, DEUP1, SOX30, PHKG2, LINC01815, TULP2,
CCT6B, RNF113B, COX7B2, KLHL10, ABHD1, PCYT2, PROCA1, BRDT, IQUB, MROH2B, ACTL7B, TPD52L3, DNHD1, LINC01191, DRC7, CCDC136, C2orf78, C20orf141, RAB11FIP5, ABCA17P, SPACA4, MAGEB2, ACRV1, RIBC2, STPG3,
ZNF560, BRD8, TCP10L2, POTEC, TMPRSS12, TSACC, GAPDHS, ZFAND4, OR2H1, ZNRF4, IL13, DRICH1, TAF7L, PAPOLB, PPP3R2, BOD1L2, CETN1, LCA5L, TNP1, DOT1L, CCDC150, RSPH6A, REEP6, LRRIQ3, LINC02318
